Organism: Rattus norvegicus
Source: Alliance of Genome Resources disease annotations
Evidence codes: IEA electronic annotation

Associated genes (1):
- Trpv4 (transient receptor potential cation channel, subfamily V, member 4): implicated via orthology, IEA based on TRPV4 (Hsa)

Disease: autosomal dominant distal hereditary motor neuronopathy 8
An autosomal dominant distal hereditary motor neuronopathy that is characterized by congenital, non-progressive, predominantly distal, lower limb muscle weakness and atrophy with variable severity that has material basis in heterozygous mutation in the TRPV4 gene on 12q24.11.
Identifier: DOID:0111215
Synonyms: autosomal dominant benign distal spinal muscular atrophy; autosomal dominant congenital benign spinal muscular atrophy; congenital benign spinal muscular atrophy with contractures; congenital nonprogressive distal spinal muscular atrophy; congenital nonprogressive spinal muscular atrophy; DHMN8
Parent terms: is a autosomal dominant distal hereditary motor neuronopathy
